GOBP_RENAL_PROTEIN_ABSORPTION
Homo sapiens, MSigDB 2026.2.Hs, GO biological process

renal protein absorption

Exact source: GO:0097017

Members (5):
ADIPOQ AMN EDNRA GAS6 GSN
